Pros1
Mus musculus, miEAA, miRTarBase mature

microRNAs (2):
mmu-miR-301b-3p, mmu-miR-19b-3p
